microRNA set: intracellularly ATP-gated chloride channel activity (GO:0005260)
Species: Homo sapiens
Database: miEAA, GO Annotations indirect mature

microRNAs (9):
hsa-miR-101-3p hsa-miR-132-3p hsa-miR-144-3p hsa-miR-145-5p hsa-miR-223-3p hsa-miR-335-5p hsa-miR-433-3p hsa-miR-494-3p hsa-miR-509-3p
